Organism: Canis lupus familiaris
Source: Gene Ontology annotations
Aspect: biological process
Evidence codes: IBA biological aspect of ancestor; IEA electronic annotation

Genes annotated directly (3):
- A0A8I3PC57: involved in, IBA
- DDX39B (DExD-box helicase 39B): involved in, IBA
- NCBP2L (nuclear cap binding protein subunit 2 like): involved in, IBA

Genes annotated directly: involved in, IBA; IEA (10):
A0A8I3MJX0, ALYREF, DDX39A, LOC102153616, MCM3AP, NUP107, NUP85, THOC1, THOC7, TPR

Genes annotated directly: involved in, IEA (28):
- A0A8I3N669
- A0A8I3PLD1
- A0A8I3Q3D9
- A0A8I3S5C9
- ALKBH5 (alkB homolog 5, RNA demethylase)
- CHTOP (chromatin target of PRMT1)
- DDX25 (DEAD-box helicase 25)
- EIF4A3 (eukaryotic translation initiation factor 4A3)
- ENY2 (ENY2 transcription and export complex 2 subunit)
- GLE1 (GLE1 RNA export mediator)
- HNRNPA2B1 (heterogeneous nuclear ribonucleoprotein A2/B1)
- LOC100688271
- LOC119868495 (nuclear RNA export factor 3-like)
- LOC492024 (nuclear RNA export factor 2-like)
- NCBP3 (nuclear cap binding subunit 3)
- NUP133 (nucleoporin 133)
- NUP214 (nucleoporin 214)
- NUP88 (nucleoporin 88)
- NXF1 (nuclear RNA export factor 1)
- POLDIP3 (DNA polymerase delta interacting protein 3)
- RBM15B (RNA binding motif protein 15B)
- RBM8A (RNA binding motif protein 8A)
- SEM1 (SEM1 26S proteasome subunit)
- SRSF3 (serine and arginine rich splicing factor 3)
- THOC2 (THO complex subunit 2)
- THOC5 (THO complex subunit 5)
- THOC6 (THO complex subunit 6)
- XPO1 (exportin 1)

Genes annotated directly: involved in, IEA; IBA (4):
- THOC3 (THO complex subunit 3)
- A0A8I3Q5X1
- FYTTD1 (forty-two-three domain containing 1)
- NCBP1 (nuclear cap binding protein subunit 1)

Further genes annotated to more specific terms (10):
SARNP, IWS1, NXT2, C12orf50, LOC119867725, ZC3H11A, NUP93, RAN, NUP160, PCID2

GO term: mRNA export from nucleus
The directed movement of mRNA from the nucleus to the cytoplasm.
Identifier: GO:0006406
Synonyms: mRNA export from cell nucleus; mRNA export out of nucleus; mRNA transport from nucleus to cytoplasm; mRNA-nucleus export
Parent terms: is a RNA export from nucleus; is a mRNA transport; part of gene expression
Child terms with annotated genes: poly(A)+ mRNA export from nucleus (24); mRNA export from nucleus in response to heat stress (2)
